Transcription factor: ZNF697 (zinc finger protein 697)
Species: Homo sapiens
Database: DoRothEA, low-confidence levels D and E
Confidence scale: A (highest, curated) to E (lowest, predicted from motifs or co-expression)

Confidence E, positive mode of regulation (115):
PGM3, PLEKHB2, TRAM2, FARP1, RCN1, SLC22A4, RAPGEF1, TMEM140, TBC1D24, NOL4L, MSANTD3, RALA, FAM234B, MAP4K4, KITLG, DYRK3, RAPGEF2, NEK6, LITAF, LGI3, PRKCE, CBX3, MTMR2, IRGQ, FBXO34,
TMEM268, JARID2, ARFGEF3, SLC46A1, GPR160, ELK4, GFPT1, NLK, RNF4, C2orf69, ADCY6, PSMA4, SERPINF2, YWHAG, OASL, OSBPL10, LMAN1, PRICKLE1, ATP6V1A, GLS, RAP1B, ARMCX3, HID1, CTTNBP2NL, LAMB3,
RNF2, PDIA5, SYNJ2, GPR180, SRPK2, PNMT, TBC1D31, USP35, SLC35E1, VCF1, RLIM, ATP6V1B2, SPRY4, RASGRP3, NUS1, ALG2, NAV1, SYT7, CEP170, LUZP1, ADAMTS18, NRP1, PLAU, GTPBP2, ASCC3,
MARCKSL1, WDFY1, SLC25A51, TBC1D30, ARHGAP17, PTPRJ, APOL2, RASEF, DTX4, PITPNA, DIRAS1, GNPNAT1, VPS37A, SS18L2, ABL2, TBX3, LAMA1, CASP7, PDXDC1, ERFE, DNAJA4, SLC60A1, EXT1, TFG, CLIC4,
TDRKH, FMNL3, DENR, GUCY1B1, ARHGEF2, CNEP1R1, CDC27, WIPF2, SMG7, CHML, PFKFB2, PATL1, KDELR3, SLC39A10, ADORA1
